autosomal recessive spinocerebellar ataxia 15
Rattus norvegicus, Rat Genome Database disease ontology annotations

An autosomal recessive cerebellar ataxia that has material basis in homozygous mutation in the RUBCN gene on chromosome 3q29.

Identifier: DOID:0080057
Synonyms: Salih ataxia; SCAR15
Parent terms: is a autosomal recessive cerebellar ataxia
Evidence codes: ISO sequence orthology

Genes annotated directly (1):
- Rubcn (rubicon autophagy regulator): ISO from OMIM; ISO from ClinVar PMID:25741868
